# ZNF875 (zinc finger protein 875)

Organism: Homo sapiens
Source: ChEA3, Enrichr query co-occurrence library
Content: the 300 genes that most often appear with the factor in gene lists submitted for enrichment analysis

Co-occurring genes (299):
NCOA3, HOOK2, EGR1, FANCA, LRIG1, PXDN, HHAT, CHD6, ZNF266, ZNF529, LDLR, TRAF3, LMO7, TXNIP, ZNF585B, PDPK1, DDR2, GNPDA1, ITM2C, CTDSP2, FBRSL1, CHEK2, WNK1, MKNK2, ZNF83,
CTSB, LGALS3, EPRS1, PRKCSH, DDIT4, CD44, MAP4K4, NFIB, PDLIM5, ADCY9, CDKN1A, ANK3, ARID1B, ZNF570, ITPKB, NFIA, CCNT2, CASZ1, PCDHGA5, RORA, FDFT1, ZNF331, ZNF568, SIPA1L2, IGF1R,
NAV2, SLC44A2, MCC, BTG1, KLF7, IFI16, CTBP2, ABAT, NEURL1, PIGU, R3HDM1, NT5C2, IFT172, TPP1, KAT6B, DLGAP5, PTK2, ZNF91, PIEZO1, MACF1, HIP1, SMAD3, AURKB, MRTFA, POLR1B,
PRKACB, UBAP2, CNKSR3, ZNF84, JARID2, FAT1, GDF15, PTPRS, PBX1, AAK1, BHLHE40, PCDHB16, ZNF160, IGF2BP3, SRCAP, SLC43A2, AGAP1, RHOU, MPRIP, CFLAR, CAMTA1, ANTXR2, NFIC, ZBTB20, ZNF211,
ZNF350, GNAS, TNIK, ZNF569, GPNMB, PRNP, PDE4DIP, HOOK1, PTPRF, LCOR, TP53BP1, ZNF528, SPPL2B, EFNA2, CRISPLD2, SLC38A1, DST, ACVR1, PLEKHG4, SOX4, ABCA1, KMT2C, CCND2, DLEC1, CELSR1,
ARL4C, NCOR2, PKN1, LPP, DDOST, ITPR1, LTBP4, NSF, ANKRD12, VEGFA, KDM4B, MELTF, POLR1G, PMAIP1, DGKQ, MPDU1, SMIM29, SRRM2, NEDD4L, ZNF585A, ZNF577, FLNB, DMWD, NFE2L1, KLF12,
KIF1B, MCF2L, ZFHX3, MAPT, TCF7L2, ZNF420, GSN, UBXN4, KCNMB3, NFIX, ERN1, ARHGAP42, PLPPR3, LTBP2, SERPINB8, TMEM175, ZSCAN18, LMNB1, KANK1, HUS1, KIAA1217, EFNB2, ZNF382, PRRC2B, FBXL19,
ATP6V0A1, MEF2C, TNXB, OGA, DNPEP, GAK, CADPS2, RAB11FIP4, SOX9, SH3PXD2A, CPT1A, MEF2D, NBEA, FBXO34, CAB39L, SCD5, NIBAN1, IRS2, GALC, FOS, VAV3, KDM4C, ID3, FOXP1, ZFP90,
PITRM1, ZBTB4, PLEC, COL2A1, ZNF608, ZNF345, PIK3C2B, BAZ2B, PLCB1, SHROOM3, KLHL7, PLEKHA1, SORBS2, NRXN3, CPAP, FEM1C, STAT3, ARHGAP27, INF2, MDM4, MYO5A, PGAP3, SETBP1, ZNF615, ZNF329,
MTERF4, CPNE1, PATJ, PTCH1, DOCK9, PDLIM2, ZNF772, SNED1, COLEC11, FBH1, EGFR, CRIP2, LUC7L, TP53INP1, KANSL1, PASK, ELK4, STK39, SIX5, FYN, TCF7L1, PTP4A3, MCCC1, TIMP2, THBS1,
MPHOSPH9, NAPSA, AKT2, SEZ6L2, TPM1, YPEL2, IGF2BP2, ABCA3, DDAH2, ZNF573, TRAPPC9, SHANK2, INPP4B, GRB10, BCAS3, JUP, DOP1B, ZNF75A, DDAH1, CLIP1, KNTC1, ANKRD11, ESR1, ZNF227, ZNF48,
ZNF571, ZNF829, ZNF527, PPIP5K2, PTPN12, HIP1R, TBC1D10B, HSD3B7, BCKDK, TJP2, AHNAK, MYCBP2, ZFP30, DCHS1, CHD9, POPDC1, UPP1, AHSA2P, CPEB4, WSB1, COG3, MALT1, MXI1, ATG14
